Relations of Homo sapiens GPR42 in MSigDB transcription factor motif sets, through Pathway Commons

GPR42 has its expression controlled by ATF3; POU2F1.